# haptoglobin binding

Organism: Rattus norvegicus
Source: Gene Ontology annotations
Aspect: molecular function
Evidence codes: ISO sequence orthology

Binding to a haptoglobin, any alpha2 globulin of blood plasma that can combine with free oxyhemoglobin to form a stable complex.

Genes annotated directly (3):
- Hbb-b1 (hemoglobin, beta adult major chain): contributes to, ISO
- Hba-a1 (hemoglobin alpha, adult chain 1): contributes to, ISO
- Hba-a2 (hemoglobin alpha, adult chain 2): contributes to, ISO

Identifier: GO:0031720
Parent terms: is a protein binding
